Organism: Drosophila melanogaster
Source: Gene Ontology annotations
Aspect: biological process
Evidence codes: IBA biological aspect of ancestor; IEA electronic annotation

Genes annotated directly (2):
- Pgm2a (Phosphoglucomutase 2a): involved in, IBA
- Pgm2b (Phosphoglucomutase 2b): involved in, IBA

Genes annotated directly: involved in, IEA (5):
- CG13474 (uncharacterized protein)
- CG31115 (uncharacterized protein)
- Adk1 (Adenosine kinase 1)
- Adk2 (Adenosine kinase 2)
- Adk3 (Adenosine kinase 3)

GO term: purine ribonucleoside salvage
Any process which produces a purine nucleoside from derivatives of it, without de novo synthesis.
Identifier: GO:0006166
Parent terms: is a purine-containing compound salvage; is a nucleoside salvage; is a purine ribonucleoside biosynthetic process
